response to lead ion (GO:0010288)
Mus musculus, miEAA, GO Annotations indirect mature

microRNAs (38):
- mmu-miR-1192
- mmu-miR-124-3p
- mmu-miR-125a-5p
- mmu-miR-125b-5p
- mmu-miR-132-3p
- mmu-miR-136-5p
- mmu-miR-17-5p
- mmu-miR-210-3p
- mmu-miR-297a-5p
- mmu-miR-297b-5p
- mmu-miR-297c-5p
- mmu-miR-3057-3p
- mmu-miR-3065-5p
- mmu-miR-3082-5p
- mmu-miR-30e-5p
- mmu-miR-324-3p
- mmu-miR-425-5p
- mmu-miR-466d-5p
- mmu-miR-466f-3p
- mmu-miR-466h-5p
- mmu-miR-466i-5p
- mmu-miR-466j
- mmu-miR-466k
- mmu-miR-466l-5p
- mmu-miR-466m-5p
- mmu-miR-466n-5p
- mmu-miR-466q
- mmu-miR-467f
- mmu-miR-491-5p
- mmu-miR-495-3p
- mmu-miR-669c-3p
- mmu-miR-669m-5p
- mmu-miR-696
- mmu-miR-741-3p
- mmu-miR-743a-3p
- mmu-miR-743b-3p
- mmu-miR-7b-5p
- mmu-miR-9-5p
